regulation of timing of cell differentiation
Rattus norvegicus, Gene Ontology annotations

The process controlling the activation and/or rate at which relatively unspecialized cells acquire specialized features. Any process that modulates the rate, frequency or extent of the XXX at a consistent predetermined time point during its development.

Identifier: GO:0048505
Parent terms: is a regulation of development, heterochronic; is a regulation of cell differentiation
Child terms with annotated genes: inhibition of neuroepithelial cell differentiation (3); regulation of timing of neuron differentiation (5)
Aspect: biological process
Evidence codes: ISO sequence orthology

Genes annotated directly: acts upstream of or within, ISO (6):
- Fgf9 (fibroblast growth factor 9)
- Gdpd5 (glycerophosphodiester phosphodiesterase domain containing 5)
- Pax6 (paired box 6)
- Rbpj (recombination signal binding protein for immunoglobulin kappa J region)
- Serpine2 (serpin family E member 2)
- Hes1 (hes family bHLH transcription factor 1)

Further genes annotated to more specific terms (6):
Ascl1, Hes3, Msx1, Nodal, Nr2e1, Sox5
